Chromosome 20 trisomy
Homo sapiens, Enrichr library Rare Diseases GeneRIF ARCHS4 Predictions

Set type: genes associated with a disease
Resource: https://www.ncbi.nlm.nih.gov/gene/about-generif

Genes (200):
NOTCH2, MINK1, HTT, ZNF865, TAOK2, HNRNPL, MAP3K3, UTRN, MYO1C, TTL, NUP98, MFN2, ARHGAP35, MFN1, NR2C2, UBE3C, EIF4G1, PKD1P1, RETSAT, CLASRP, SEC24C, SMG1, MED13L, CFAP251, UPF1,
BAG6, CLTC, UGGT1, TRAPPC10, PRR12, SRCAP, UBR4, ZDHHC5, FBRS, ATF6, ZC3H7B, PCNX1, UBP1, PRRC2B, TBX2, TRIO, FEM1A, URB1, ZNF592, KIF13A, CHD3, RAD23B, TCF20, ZNF768, SPATA20,
EEF2, SETD7, MED13, FLNA, SMCHD1, USP24, AHNAK, KDM2A, GBF1, USP32, PICALM, ARHGEF11, RAI1, PACSIN3, ACTN4, TRIP12, PPP6R1, MYH9, CNOT3, USP19, DVL1, CDC42BPB, P4HB, OBSCN, PPP3R1,
COG8, MBNL1, PIEZO1, NPLOC4, PRRC2A, MCM3AP, SBF1, EIF3B, CANT1, DYNC1H1, PLCG1, LENG8, HNRNPUL1, IRAK1, ATP2A2, RNF213, GANAB, UBE2Z, SNRNP200, NCOR2, BLTP2, HERC1, AKT1S1, PRPF8, SLC39A7,
INF2, NOP9, ISY1-RAB43, KHNYN, SRRM2, NFE2L1, KLF9, PRKCSH, INTS1, CENPB, SEC16A, MPRIP, ARFGEF2, PPP1R9B, ANAPC2, KIF1C, RNF169, WDR26, DHX38, KMT2B, MAZ, GNB2, SMG5, DIDO1, MYO18A,
FAM168B, SMARCD2, ANKRD52, MAFK, RPS6KA4, FLII, OGDH, DNM2, SEPTIN9, IBA57, RPTOR, TRRAP, NOMO1, AKT1, ERGIC1, NUMA1, RP11-958N24.1, CIC, NFIC, PCNX3, SENP3, MAPKAPK2, PRKACA, TLN1, FAM120A,
WNK1, UBTF, LRRC59, MAST2, CLUH, TBC1D9B, PACS1, SLC2A4RG, AGPAT3, BCL9L, ZBTB47, SCRIB, PI4KA, SYMPK, U2AF2, SKI, PTPA, PHRF1, NEURL4, ESYT2, HDLBP, IGF2R, AKT2, SCAF1, GTF3C1,
KDM5C, INPPL1, SF1, JADE2, ATXN2L, CTD-2062F14.2, CARM1, SUPT6H, SMCR8, BRD2, DLST, EHBP1L1, CMTR1, GCN1, WASH5P, ZSWIM8, ATXN7L3, HUWE1, BIRC6, ACIN1, RP11-329N22.2, SLC4A2, VPS13D, MAVS, FYCO1
